Organism: Rattus norvegicus
Source: miEAA, GO Annotations indirect mature

microRNAs (3):
rno-miR-139-5p, rno-miR-290, rno-miR-30a-5p

microRNA set: protein secretion (GO:0009306)
